GO0045745 positive regulation of g protein coupled receptor protein signaling pathway
Mus musculus, miEAA, miRWalk GO mature

microRNAs (14):
- mmu-miR-136-5p
- mmu-miR-149-5p
- mmu-miR-17-5p
- mmu-miR-19b-3p
- mmu-miR-223-3p
- mmu-miR-24-3p
- mmu-miR-26a-5p
- mmu-miR-297a-5p
- mmu-miR-324-3p
- mmu-miR-340-5p
- mmu-miR-34b-5p
- mmu-miR-382-5p
- mmu-miR-425-5p
- mmu-miR-7b-5p
